Organism: Homo sapiens
Source: Probes & Drugs

Targets (10):
- BLA(TEM-2): cellular pActivity 5.08
- DNAB: biochemical pActivity 4.64
- FFP: biochemical pActivity 4.55
- FTL (ferritin light chain): biochemical pActivity 4.9
- HSP90AA1 (heat shock protein 90 alpha family class A member 1): biochemical pActivity 5.49
- NLRP3 (NLR family pyrin domain containing 3): biochemical pActivity 5.62
- PF3D7_1443900: biochemical pActivity 5.38
- RAD51 (RAD51 recombinase): biochemical pActivity 6.06
- RORC (RAR related orphan receptor C): biochemical pActivity 5.15
- TGR: biochemical pActivity 5.5

Compound: PD233088
